Organism: Caenorhabditis elegans
Source: Gene Ontology annotations
Aspect: molecular function
Evidence codes: IBA biological aspect of ancestor; IEA electronic annotation

Genes annotated directly (1):
- hap-1 (Inosine triphosphate pyrophosphatase): enables, IBA; IEA

GO term: XTP diphosphatase activity
Catalysis of the reaction: XTP + H2O = XMP + H+ + diphosphate.
Identifier: GO:0036222
Synonyms: XTP pyrophosphohydrolase activity; XTPase activity
Parent terms: is a nucleoside triphosphate diphosphatase activity
